microRNA set: Acute leukemia
Species: Homo sapiens
Database: miEAA, MNDR precursor

microRNAs (525):
hsa-let-7a-1, hsa-let-7a-2, hsa-let-7a-3, hsa-let-7b, hsa-let-7c, hsa-let-7d, hsa-let-7e, hsa-let-7f-1, hsa-let-7f-2, hsa-let-7g, hsa-let-7i, hsa-mir-1-1, hsa-mir-1-2, hsa-mir-100, hsa-mir-101-1, hsa-mir-101-2, hsa-mir-103a-1, hsa-mir-103a-2, hsa-mir-103b-1, hsa-mir-103b-2, hsa-mir-105-1, hsa-mir-105-2, hsa-mir-106a, hsa-mir-106b, hsa-mir-107,
hsa-mir-10a, hsa-mir-10b, hsa-mir-1179, hsa-mir-1181, hsa-mir-1183, hsa-mir-1202, hsa-mir-1207, hsa-mir-122, hsa-mir-1224, hsa-mir-1227, hsa-mir-1228, hsa-mir-1229, hsa-mir-1231, hsa-mir-1233-1, hsa-mir-1233-2, hsa-mir-1234, hsa-mir-124-1, hsa-mir-124-2, hsa-mir-124-3, hsa-mir-1245a, hsa-mir-1245b, hsa-mir-1246, hsa-mir-1249, hsa-mir-1256, hsa-mir-1258,
hsa-mir-125a, hsa-mir-125b-1, hsa-mir-125b-2, hsa-mir-126, hsa-mir-1260a, hsa-mir-1266, hsa-mir-127, hsa-mir-1271, hsa-mir-1273c, hsa-mir-1275, hsa-mir-128-1, hsa-mir-128-2, hsa-mir-1285-1, hsa-mir-1285-2, hsa-mir-1286, hsa-mir-129-1, hsa-mir-129-2, hsa-mir-1290, hsa-mir-1293, hsa-mir-1296, hsa-mir-1297, hsa-mir-1299, hsa-mir-1301, hsa-mir-1302-1, hsa-mir-1302-2,
hsa-mir-1302-3, hsa-mir-1302-4, hsa-mir-1302-5, hsa-mir-1302-6, hsa-mir-1302-7, hsa-mir-1302-8, hsa-mir-1303, hsa-mir-1305, hsa-mir-130a, hsa-mir-130b, hsa-mir-132, hsa-mir-1322, hsa-mir-1323, hsa-mir-133a-1, hsa-mir-133a-2, hsa-mir-133b, hsa-mir-134, hsa-mir-135a-1, hsa-mir-135a-2, hsa-mir-135b, hsa-mir-136, hsa-mir-138-1, hsa-mir-138-2, hsa-mir-139, hsa-mir-140,
hsa-mir-141, hsa-mir-142, hsa-mir-143, hsa-mir-144, hsa-mir-145, hsa-mir-1469, hsa-mir-146a, hsa-mir-146b, hsa-mir-1471, hsa-mir-147a, hsa-mir-147b, hsa-mir-148a, hsa-mir-148b, hsa-mir-149, hsa-mir-151a, hsa-mir-151b, hsa-mir-152, hsa-mir-153-1, hsa-mir-153-2, hsa-mir-154, hsa-mir-155, hsa-mir-15a, hsa-mir-15b, hsa-mir-16-1, hsa-mir-16-2,
hsa-mir-17, hsa-mir-181a-1, hsa-mir-181a-2, hsa-mir-181b-1, hsa-mir-181b-2, hsa-mir-181c, hsa-mir-181d, hsa-mir-182, hsa-mir-1827, hsa-mir-183, hsa-mir-185, hsa-mir-186, hsa-mir-187, hsa-mir-188, hsa-mir-18a, hsa-mir-18b, hsa-mir-1909, hsa-mir-190a, hsa-mir-190b, hsa-mir-191, hsa-mir-1915, hsa-mir-192, hsa-mir-193a, hsa-mir-193b, hsa-mir-194-1,
hsa-mir-194-2, hsa-mir-195, hsa-mir-196a-1, hsa-mir-196a-2, hsa-mir-196b, hsa-mir-197, hsa-mir-198, hsa-mir-199a-1, hsa-mir-199a-2, hsa-mir-199b, hsa-mir-19a, hsa-mir-19b-1, hsa-mir-19b-2, hsa-mir-200a, hsa-mir-200b, hsa-mir-200c, hsa-mir-202, hsa-mir-204, hsa-mir-205, hsa-mir-208a, hsa-mir-208b, hsa-mir-20a, hsa-mir-20b, hsa-mir-21, hsa-mir-210,
hsa-mir-211, hsa-mir-2110, hsa-mir-212, hsa-mir-214, hsa-mir-215, hsa-mir-216a, hsa-mir-216b, hsa-mir-217, hsa-mir-218-1, hsa-mir-218-2, hsa-mir-22, hsa-mir-221, hsa-mir-222, hsa-mir-223, hsa-mir-224, hsa-mir-2355, hsa-mir-23a, hsa-mir-23b, hsa-mir-24-1, hsa-mir-24-2, hsa-mir-25, hsa-mir-26a-1, hsa-mir-26a-2, hsa-mir-26b, hsa-mir-27a,
hsa-mir-27b, hsa-mir-28, hsa-mir-2861, hsa-mir-296, hsa-mir-297, hsa-mir-298, hsa-mir-299, hsa-mir-29a, hsa-mir-29b-1, hsa-mir-29b-2, hsa-mir-29c, hsa-mir-300, hsa-mir-301a, hsa-mir-301b, hsa-mir-302a, hsa-mir-302b, hsa-mir-302c, hsa-mir-302d, hsa-mir-302e, hsa-mir-302f, hsa-mir-30a, hsa-mir-30b, hsa-mir-30c-1, hsa-mir-30c-2, hsa-mir-30d,
hsa-mir-30e, hsa-mir-31, hsa-mir-3130-1, hsa-mir-3130-2, hsa-mir-3148, hsa-mir-3151, hsa-mir-3163, hsa-mir-3179-1, hsa-mir-3179-2, hsa-mir-3179-3, hsa-mir-3186, hsa-mir-3196, hsa-mir-32, hsa-mir-320a, hsa-mir-320b-1, hsa-mir-320b-2, hsa-mir-320c-1, hsa-mir-320c-2, hsa-mir-320d-1, hsa-mir-320d-2, hsa-mir-320e, hsa-mir-323a, hsa-mir-323b, hsa-mir-324, hsa-mir-325,
hsa-mir-326, hsa-mir-328, hsa-mir-329-1, hsa-mir-329-2, hsa-mir-330, hsa-mir-331, hsa-mir-335, hsa-mir-337, hsa-mir-338, hsa-mir-339, hsa-mir-33a, hsa-mir-33b, hsa-mir-340, hsa-mir-342, hsa-mir-345, hsa-mir-346, hsa-mir-34a, hsa-mir-34b, hsa-mir-34c, hsa-mir-361, hsa-mir-362, hsa-mir-363, hsa-mir-365a, hsa-mir-365b, hsa-mir-367,
hsa-mir-369, hsa-mir-370, hsa-mir-371a, hsa-mir-372, hsa-mir-373, hsa-mir-374a, hsa-mir-374b, hsa-mir-375, hsa-mir-376a-1, hsa-mir-376a-2, hsa-mir-376b, hsa-mir-376c, hsa-mir-377, hsa-mir-378a, hsa-mir-378b, hsa-mir-378c, hsa-mir-378d-1, hsa-mir-378d-2, hsa-mir-378e, hsa-mir-378f, hsa-mir-378g, hsa-mir-378h, hsa-mir-378i, hsa-mir-379, hsa-mir-381,
hsa-mir-382, hsa-mir-383, hsa-mir-384, hsa-mir-3940, hsa-mir-409, hsa-mir-410, hsa-mir-411, hsa-mir-421, hsa-mir-422a, hsa-mir-423, hsa-mir-424, hsa-mir-425, hsa-mir-4257, hsa-mir-429, hsa-mir-4306, hsa-mir-431, hsa-mir-432, hsa-mir-433, hsa-mir-448, hsa-mir-449a, hsa-mir-449b, hsa-mir-449c, hsa-mir-450a-1, hsa-mir-450a-2, hsa-mir-450b,
hsa-mir-451a, hsa-mir-451b, hsa-mir-452, hsa-mir-454, hsa-mir-455, hsa-mir-483, hsa-mir-484, hsa-mir-485, hsa-mir-487a, hsa-mir-487b, hsa-mir-488, hsa-mir-489, hsa-mir-490, hsa-mir-491, hsa-mir-492, hsa-mir-493, hsa-mir-494, hsa-mir-495, hsa-mir-497, hsa-mir-498, hsa-mir-499a, hsa-mir-499b, hsa-mir-500a, hsa-mir-500b, hsa-mir-501,
hsa-mir-502, hsa-mir-503, hsa-mir-504, hsa-mir-505, hsa-mir-506, hsa-mir-507, hsa-mir-508, hsa-mir-509-1, hsa-mir-509-2, hsa-mir-509-3, hsa-mir-510, hsa-mir-512-1, hsa-mir-512-2, hsa-mir-513a-1, hsa-mir-513a-2, hsa-mir-513b, hsa-mir-513c, hsa-mir-514a-1, hsa-mir-514a-2, hsa-mir-514a-3, hsa-mir-515-1, hsa-mir-515-2, hsa-mir-516a-1, hsa-mir-516a-2, hsa-mir-516b-1,
hsa-mir-516b-2, hsa-mir-517a, hsa-mir-517c, hsa-mir-518a-1, hsa-mir-518a-2, hsa-mir-518b, hsa-mir-518c, hsa-mir-518e, hsa-mir-518f, hsa-mir-519a-1, hsa-mir-519a-2, hsa-mir-519b, hsa-mir-519c, hsa-mir-519d, hsa-mir-519e, hsa-mir-520a, hsa-mir-520b, hsa-mir-520c, hsa-mir-520d, hsa-mir-520e, hsa-mir-520f, hsa-mir-520g, hsa-mir-520h, hsa-mir-521-1, hsa-mir-521-2,
hsa-mir-522, hsa-mir-523, hsa-mir-524, hsa-mir-525, hsa-mir-526a-1, hsa-mir-526a-2, hsa-mir-526b, hsa-mir-527, hsa-mir-532, hsa-mir-539, hsa-mir-542, hsa-mir-544a, hsa-mir-544b, hsa-mir-548a-1, hsa-mir-548a-2, hsa-mir-548a-3, hsa-mir-548b, hsa-mir-548c, hsa-mir-548d-1, hsa-mir-548d-2, hsa-mir-550a-1, hsa-mir-550a-2, hsa-mir-550a-3, hsa-mir-550b-1, hsa-mir-550b-2,
hsa-mir-551a, hsa-mir-552, hsa-mir-557, hsa-mir-561, hsa-mir-564, hsa-mir-567, hsa-mir-569, hsa-mir-570, hsa-mir-571, hsa-mir-572, hsa-mir-574, hsa-mir-575, hsa-mir-577, hsa-mir-583, hsa-mir-584, hsa-mir-590, hsa-mir-591, hsa-mir-592, hsa-mir-593, hsa-mir-595, hsa-mir-596, hsa-mir-598, hsa-mir-599, hsa-mir-601, hsa-mir-602,
hsa-mir-603, hsa-mir-605, hsa-mir-608, hsa-mir-610, hsa-mir-612, hsa-mir-614, hsa-mir-615, hsa-mir-616, hsa-mir-617, hsa-mir-621, hsa-mir-622, hsa-mir-624, hsa-mir-625, hsa-mir-628, hsa-mir-629, hsa-mir-630, hsa-mir-632, hsa-mir-633, hsa-mir-636, hsa-mir-637, hsa-mir-638, hsa-mir-640, hsa-mir-642a, hsa-mir-642b, hsa-mir-646,
hsa-mir-647, hsa-mir-648, hsa-mir-650, hsa-mir-652, hsa-mir-655, hsa-mir-657, hsa-mir-658, hsa-mir-659, hsa-mir-660, hsa-mir-661, hsa-mir-663a, hsa-mir-663b, hsa-mir-668, hsa-mir-671, hsa-mir-675, hsa-mir-7-1, hsa-mir-7-2, hsa-mir-7-3, hsa-mir-708, hsa-mir-711, hsa-mir-718, hsa-mir-744, hsa-mir-758, hsa-mir-760, hsa-mir-765,
hsa-mir-766, hsa-mir-767, hsa-mir-873, hsa-mir-874, hsa-mir-885, hsa-mir-9-1, hsa-mir-9-2, hsa-mir-9-3, hsa-mir-922, hsa-mir-92a-1, hsa-mir-92a-2, hsa-mir-92b, hsa-mir-93, hsa-mir-933, hsa-mir-938, hsa-mir-941-1, hsa-mir-941-3, hsa-mir-941-4, hsa-mir-942, hsa-mir-944, hsa-mir-95, hsa-mir-96, hsa-mir-98, hsa-mir-99a, hsa-mir-99b
